NONHSAG047791
Homo sapiens, miEAA, NPInter mature

microRNAs (4):
- hsa-miR-3167
- hsa-miR-708-3p
- hsa-miR-876-5p
- hsa-miR-28-3p
